neurodevelopmental disorder with structural brain abnormalities and craniofacial abnormalities
Xenopus tropicalis, Alliance of Genome Resources disease annotations

A congenital nervous system abnormality characterized by ventriculomegaly, cerebellar hypoplasia, corpus callosum agenesis, abnormal head size, and abnormal craniofacial and skeletal defects including bilateral clubfeet that has material basis in homozygous mutation in the SNAPIN gene on chromosome 1q21.

Identifier: DOID:0070714
Synonyms: NEDBAC
Parent terms: is a autosomal recessive disease; is a congenital nervous system abnormality
Evidence codes: IEA electronic annotation

Associated genes (1):
- snapin (SNAP-associated protein): implicated via orthology, IEA based on SNAPIN (Hsa)
